Organism: Mus musculus
Source: MSigDB 2026.2.Mm, Mammalian Phenotype Ontology

Members (14):
Prdx5, Arrb2, Mefv, Nfil3, Lgals3, Map3k8, Unc93b1, Socs4, Cd200r1, Prap1, Tnip1, Nfkbid, Zc3h12a, Irak3

Gene list: MP_INCREASED_INTERLEUKIN_12B_SECRETION
increase in the production or release of the p40 cytokine subunit that is a component of both interleukin-12 and interleukin-23
Exact source: MP:0008669
